Organism: Drosophila melanogaster
Source: FlyEnrichr library GO Molecular Function 2018
Set type: genes annotated to a Gene Ontology molecular function

Genes (10):
- pain (painless)
- CG3638 (uncharacterized protein)
- tty (tweety)
- CG10353 (uncharacterized protein)
- wwk (white walker)
- CG6938 (uncharacterized protein)
- SLO2 (slowpoke 2)
- subdued (subdued)
- Best1 (Bestrophin 1)
- CG14540 (uncharacterized protein)

Set: ion gated channel activity (GO:0022839)
